Gene set: TG(18:4(6Z,9Z,12Z,15Z)/18:2(9Z,12Z)/o-18:0)
Species: Homo sapiens
Database: Harmonizome dataset HMDB Metabolites of Enzymes
Link: http://www.hmdb.ca/metabolites/HMDB55452
Set type: metabolite
Association: protein-metabolite associations by manual literature curation
Measurement: association by literature curation

Genes (34):
LIPF, CETP, MOGAT2, DGAT2, PLB1, LIPC, CPT1B, CPT1A, APOA5, CEL, PNLIPRP2, LIPG, PNPLA4, CES1, APOA4, LIPE, DGAT1, P4HB, SLC27A1, MOGAT3, PNLIPRP1, APOA1, APOB, MOGAT1, MTTP,
APOE, LIPA, PNLIP, APOC3, LPL, PNPLA3, CPT2, MGLL, CD36
